# microvillous olfactory receptor neuron

Organism: Danio rerio
Source: FishEnrichr library Phenotype GeneRIF Predicted zscore
Set type: genes predicted for the term from their co-expression with genes already linked to it

Genes (68):
- apc (APC regulator of WNT signaling pathway)
- appb (amyloid beta precursor protein b)
- cacna1aa (calcium voltage-gated channel subunit alpha1 Aa)
- cacna1ab (calcium voltage-gated channel subunit alpha1 Ab)
- cacng2a (calcium voltage-gated channel auxiliary subunit gamma 2a)
- camk2n1a (calcium/calmodulin dependent protein kinase II inhibitor 1a)
- ccdc136b (coiled-coil domain containing 136b)
- cdx1b (caudal type homeobox 1 b)
- chd5 (chromodomain helicase DNA binding protein 5)
- clcn2b (chloride voltage-gated channel 2b)
- clstn1 (calsyntenin 1)
- cntn1b (contactin 1b)
- cplx2a (complexin 2a)
- crhb (corticotropin releasing hormone b)
- cyp17a1 (cytochrome P450 family 17 subfamily A member 1)
- diras1a (DIRAS family GTPase 1a)
- dkk3a (dickkopf WNT signaling pathway inhibitor 3a)
- dmxl2 (Dmx like 2)
- dpysl3 (dihydropyrimidinase like 3)
- en2a (engrailed homeobox 2a)
- eno2 (enolase 2)
- epha4a (eph receptor A4a)
- fabp7a (fatty acid binding protein 7, brain, a)
- fez1 (fasciculation and elongation protein zeta 1 (zygin I))
- gabrb2a (gamma-aminobutyric acid type A receptor subunit beta2a)
- galr2b (galanin receptor 2b)
- gap43 (growth associated protein 43)
- gfap (glial fibrillary acidic protein)
- gja1b (gap junction protein alpha 1b)
- glra1 (glycine receptor, alpha 1)
- kif1b (kinesin family member 1B)
- lef1 (lymphoid enhancer binding factor 1)
- lurap1 (leucine rich adaptor protein 1)
- map1b (microtubule-associated protein 1B)
- mbpa (myelin basic protein a)
- mlc1 (modulator of VRAC current 1)
- mstna (myostatin a)
- mtbl (metallothionein-B-like)
- mybpc1 (myosin binding protein C1)
- myo18aa (myosin XVIIIAa)
- ndrg4 (NDRG family member 4)
- nme2b.2 (NME/NM23 nucleoside diphosphate kinase 2b, tandem duplicate 2)
- npy (neuropeptide Y)
- nxph1 (neurexophilin 1)
- olfm1a (olfactomedin 1a)
- oxt (oxytocin)
- pgk1 (phosphoglycerate kinase 1)
- ppp3ca (protein phosphatase 3, catalytic subunit, alpha isozyme)
- runx3 (RUNX family transcription factor 3)
- scn8aa (sodium channel, voltage gated, type VIII, alpha subunit a)
- sema3h (sema domain, immunoglobulin domain (Ig), short basic domain, secreted, (semaphorin) 3H)
- shox (shox homeobox)
- six1b (SIX homeobox 1b)
- slc17a7a (solute carrier family 17 member 7a)
- slc1a2b (solute carrier family 1 member 2b)
- slc4a4a (solute carrier family 4 member 4a)
- slc6a5 (solute carrier family 6 member 5)
- smyd1a (SET and MYND domain containing 1a)
- snap25a (synaptosome associated protein 25a)
- sptan1 (spectrin alpha, non-erythrocytic 1)
- srgap2 (SLIT-ROBO Rho GTPase activating protein 2)
- synj1 (synaptojanin 1)
- thrb (thyroid hormone receptor beta)
- tnr (tenascin R (restrictin, janusin))
- vat1 (vesicle amine transport 1)
- vim (vimentin)
- zbtb4 (zinc finger and BTB domain containing 4)
- zeb1b (zinc finger E-box binding homeobox 1b)
